neurodegeneration with brain iron accumulation 3
Mus musculus, Alliance of Genome Resources disease annotations

A neurodegeneration with brain iron accumulation that has material basis in autosomal dominant inheritance of mutation in the FTL gene on chromosome 19q13.33.

Identifier: DOID:0110737
Synonyms: adult basal ganglia disease; basal ganglia disease, adult-onset; ferritin-related neurodegeneration; hereditary ferritinopathy; NBIA3; neuroferritinopathy
Parent terms: is a autosomal dominant disease; is a neurodegeneration with brain iron accumulation
Evidence codes: IEA electronic annotation

Associated genes (2):
- Ftl2-ps (ferritin light polypeptide 2, pseudogene): implicated via orthology, IEA based on FTL (Hsa)
- Ftl1 (ferritin light polypeptide 1): implicated via orthology, IEA based on FTL (Hsa)
